Synaptic term: regulation of postsynaptic neurotransmitter receptor diffusion trapping
Species: Homo sapiens
Database: SynGO expert annotations, shown on human orthologs
Identifier: GO:0150054
Parent terms: under postsynaptic neurotransmitter receptor diffusion trapping

Genes annotated directly (5):
- ZDHHC2 (zDHHC palmitoyltransferase 2): (Cultured neurons, Intact tissue, Antibody, Antagonist / agonist, Confocal, Biochemical fractionation, Western blot) PMID 19596852
- RDX (radixin): (Cultured neurons, Genetic transformation, Antibody, Confocal, unlisted assay type) PMID 25891999
- ITGB1 (integrin subunit beta 1): (Cultured neurons, Antagonist / agonist, Confocal) PMID 20935643
- MMP9 (matrix metallopeptidase 9): (Cultured neurons, Antibody, Optical physiology) PMID 19420267
- ITGB3 (integrin subunit beta 3): (Cultured neurons, Antagonist / agonist, Confocal) PMID 20935643
